Seckel syndrome
Rattus norvegicus, Alliance of Genome Resources disease annotations

A syndrome characterized by intrauterine growth retardation and postnatal dwarfism with microcephaly and intellectual disability.

Identifier: DOID:0050569
Synonyms: bird-headed dwarfism; Harper's syndrome; microcephalic primordial dwarfism; SCKL; Virchow-Seckel dwarfism
Parent terms: is a autosomal recessive disease; is a syndrome; is a Multiple Abnormalities
Child terms with annotated genes: Seckel syndrome 9 (1); Seckel syndrome 6 (1); Seckel syndrome 1 (1); Seckel syndrome 10 (1); Seckel syndrome 8 (1); Seckel syndrome 4 (1); Seckel syndrome 7 (1); Seckel syndrome 5 (1); Seckel syndrome 2 (1)
Evidence codes: IEA electronic annotation

Associated genes (11):
- Atr (ATR checkpoint kinase): implicated via orthology, IEA based on Atr (Mmu), MEC1 (Sce)
- Atrip (ATR interacting protein): implicated via orthology, IEA based on Atrip (Mmu)
- Cdk5rap2 (CDK5 regulatory subunit associated protein 2): implicated via orthology, IEA based on CDK5RAP2 (Hsa)
- Cenpt (centromere protein T): implicated via orthology, IEA based on cenpt (Dre)
- Cep295 (centrosomal protein 295): implicated via orthology, IEA based on CEP295 (Hsa)
- Cep63 (centrosomal protein 63): implicated via orthology, IEA based on Cep63 (Mmu)
- Cpap (centrosome assembly and centriole elongation protein): implicated via orthology, IEA based on Cpap (Mmu)
- Dna2 (DNA replication helicase/nuclease 2): implicated via orthology, IEA based on DNA2 (Sce)
- Nin (ninein): implicated via orthology, IEA based on Nin (Dme)
- Ninl (ninein-like): implicated via orthology, IEA based on Nin (Dme)
- Wdr4 (WDR4 tRNA N7-guanosine methyltransferase non-catalytic subunit): implicated via orthology, IEA based on TRM82 (Sce)

Further genes annotated to more specific terms (4):
- Rbbp8 (RB binding protein 8, endonuclease)
- Nsmce2 (NSE2 SUMO ligase component of SMC5/6 complex)
- Traip (TRAF-interacting protein)
- Cep152 (centrosomal protein 152)
